Phenotype: absent fibula
Species: Mus musculus
Database: Mouse Genome Informatics, Mammalian Phenotype annotations of single-gene genotypes
Description: absence of the lateral and shorter of the two bones of the lower leg
Identifier: MP:0005430
Synonyms: absence of fibula
Parent terms: is a abnormal fibula morphology

Genes whose perturbation gives this phenotype (8):
- Fmn1 (formin 1): Fmn1<ld-Lsk>/Fmn1<ld-Lsk> PMID:17554679; Fmn1<tm2Made>/Fmn1<tm2Made> PMID:19383632
- Nabp2 (nucleic acid binding protein 2): Nabp2<tm1.2Kkha>/Nabp2<tm1.2Kkha> PMID:23408915
- Rspo2 (R-spondin 2): Rspo2<ftls>/Rspo2<ftls> PMID:12782276; Rspo2<tm1Hoka>/Rspo2<tm1Hoka> PMID:18067586; Rspo2<ftls>/Rspo2<ftls> PMID:22610508
- Tbx3 (T-box 3): Tbx3<tm2.1Moon>/Tbx3<tm2.1Moon> PMID:22203979
- Zbtb16 (zinc finger and BTB domain containing 16): Zbtb16<tm1Ppp>/Zbtb16<tm1Ppp> PMID:10835630; Zbtb16<7t>/Zbtb16<7t> PMID:20338044
- Shh (sonic hedgehog signaling molecule): Shh<tm1Chg>/Shh<tm1Chg> PMID:8837770
- Pcsk5 (proprotein convertase subtilisin/kexin type 5): Pcsk5<vcc>/Pcsk5<vcc> PMID:18519639
- Smoc1 (SPARC related modular calcium binding 1): Smoc1<tm1a(EUCOMM)Wtsi>/Smoc1<tm1a(EUCOMM)Wtsi> PMID:21750680
